Organism: Rattus norvegicus
Source: Alliance of Genome Resources disease annotations
Evidence codes: IEA electronic annotation

Associated genes (1):
- Scn4a (sodium voltage-gated channel alpha subunit 4): implicated via orthology, IEA based on SCN4A (Hsa)

Disease: paramyotonia congenita of Von Eulenburg
A neuromuscular disease characterized by onset in infancy or early childhood of bouts of myotonia and muscle weakness that are increased by cold exposure that has material basis in heterozygous mutation in the SCN4A gene on chromosome 17q23.3.
Identifier: DOID:0111538
Synonyms: Eulenburg disease; myotonia congenita intermittens; paralysis periodica paramyotonica; PARAMYOTONIA CONGENITA; PMC; Von Eulenburg paramyotonia congenita
Parent terms: is a autosomal dominant disease; is a myotonic disease
